# germ cell nucleus

Organism: Caenorhabditis elegans
Source: Gene Ontology annotations
Aspect: cellular component
Evidence codes: IDA direct assay

The nucleus of a germ cell, a reproductive cell in multicellular organisms.

Genes annotated directly (10):
- let-858 (Pre-mRNA-splicing factor CWC22 homolog): located in, IDA PMID:9136012
- fbf-1 (Fem-3 mRNA-binding factor 1): located in, IDA PMID:15525531
- csp-1 (Caspase A subunit p16): located in, IDA PMID:23505386
- rad-51 (DNA repair protein RAD51 homolog): located in, IDA PMID:12684824; IDA PMID:18007596
- ceh-39 (Homeobox protein ceh-39): located in, IDA PMID:17720939
- wapl-1 (WAPL domain-containing protein;Wings apart-like protein homolog 1): located in, IDA (existence starts and ends during pachytene; existence starts and ends during diplotene; existence starts and ends during diakinesis; existence starts and ends during mitotic cell cycle) PMID:26841696
- tam-1 (RING-type domain-containing protein): located in, IDA PMID:10580003
- dpy-28 (Condensin complex subunit 1): located in, IDA PMID:18198337
- hda-1 (Histone deacetylase 1): located in, IDA PMID:11940660
- gon-4 (GON-4-like protein): located in, IDA PMID:11112335

Identifier: GO:0043073
Synonyms: germ-cell nucleus
Parent terms: is a nucleus
